Organism: Mus musculus
Source: Alliance of Genome Resources curated wild-type expression
Aspect: anatomical structure

Genes expressed here (26):
- Mtss2 (MTSS I-BAR domain containing 2): (TS23, RNA in situ) PMID:21267068
- Clec3a (C-type lectin domain family 3, member a): (TS23, RNA in situ) PMID:21267068
- Eva1b (eva-1 homolog B): (TS23, RNA in situ) PMID:21267068
- Ndnf (neuron-derived neurotrophic factor): (TS23, RNA in situ) PMID:21267068
- Fam91a1 (family with sequence similarity 91, member A1): (TS23, RNA in situ) PMID:21267068
- Matn3 (matrilin 3): (TS23, RNA in situ) PMID:21267068
- Arf4 (ARF GTPase 4): (TS23, RNA in situ) PMID:21267068
- Chad (chondroadherin): (TS23, RNA in situ) PMID:21267068
- Sdc4 (syndecan 4): (TS23, RNA in situ) PMID:21267068
- Srpx (sushi-repeat-containing protein): (TS23, RNA in situ) PMID:21267068
- Dpt (dermatopontin): (TS23, RNA in situ) PMID:21267068
- Klk10 (kallikrein related-peptidase 10): (TS23, RNA in situ) PMID:21267068
- Apod (apolipoprotein D): (TS23, RNA in situ) PMID:21267068
- Dpp6 (dipeptidylpeptidase 6): (TS23, RNA in situ) PMID:21267068
- Pamr1 (peptidase domain containing associated with muscle regeneration 1): (TS23, RNA in situ) PMID:21267068
- Thbd (thrombomodulin): (TS23, RNA in situ) PMID:21267068
- Fosl2 (fos-like antigen 2): (TS23, RNA in situ) PMID:21267068
- Hs3st3a1 (heparan sulfate (glucosamine) 3-O-sulfotransferase 3A1): (TS23, RNA in situ) PMID:21267068
- Trpv4 (transient receptor potential cation channel, subfamily V, member 4): (TS23, RNA in situ) PMID:21267068
- Ogn (osteoglycin): (TS23, RNA in situ) PMID:21267068
- Ribc2 (RIB43A domain with coiled-coils 2): (TS23, RNA in situ) PMID:21267068
- Gpx7 (glutathione peroxidase 7): (TS23, RNA in situ) PMID:21267068
- Plod1 (procollagen-lysine, 2-oxoglutarate 5-dioxygenase 1): (TS23, RNA in situ) PMID:21267068
- Parp8 (poly (ADP-ribose) polymerase family, member 8): (TS23, RNA in situ) PMID:21267068
- Slc35e3 (solute carrier family 35, member E3): (TS23, RNA in situ) PMID:21267068
- Iqgap2 (IQ motif containing GTPase activating protein 2): (TS23, RNA in situ) PMID:21267068

Further genes annotated to more specific terms (2):
Cdh2, Eif2b1

Structure: thoracic intervertebral disc
Identifier: EMAPA:19489
Parent terms: is a intervertebral disc; part of axial skeleton thoracic region
Child terms with annotated genes: T1 intervertebral disc (2); T2 intervertebral disc (2); T3 intervertebral disc (2); T4 intervertebral disc (2); T5 intervertebral disc (2); T6 intervertebral disc (2); T7 intervertebral disc (2); T8 intervertebral disc (2); T9 intervertebral disc (2); T10 intervertebral disc (2); T11 intervertebral disc (2); T12 intervertebral disc (2); T13 intervertebral disc (1)
